Gene list: GBX2
Species: Homo sapiens
Database: Harmonizome dataset ChEA Transcription Factor Targets
Description: gastrulation brain homeobox 2.  (NCBI Entrez Gene Database, 2637)
Link: http://www.ncbi.nlm.nih.gov/gene/2637
Set type: transcription factor
Association: target gene-transcription factor associations from low-throughput or high-throughput transcription factor functional studies
Measurement: association by data aggregation

Genes (241):
ABCA9, ABCC3, ABTB3, ACSL1, ADCY8, ADGRB3, ADGRG7, ADK, ADNP, AGAP10P, AGBL1, AGT, ANK3, ANKRD20A8P, ANKRD30A, ANO10, ANXA7, ARID5B, AUTS2, B3GAT2, BABAM2, BICC1, CACNA2D3, CADPS2, CCBE1,
CCDC175, CCDC85A, CCNY, CDH12, CDH13, CDKAL1, CEP162, CEP170, CFTR, CLASP2, CLSTN2, CNBD1, CNIH1, CNTN1, CNTN4, CNTNAP3, COL14A1, COLQ, CPQ, CRISPLD1, CSMD3, CSPP1, CTNNA3, DAB1, DARS2,
DDHD1, DGKB, DHRSX, DNM3, DPP10, DPY19L2P2, DSE, EEF1A1, EFCAB13, ELMO1, EPHA6, ERC2, FAM149B1, FAM227B, FAT3, FBLN5, FBXO11, FER1L6, FGF12, FGF7, FGF7P2, FHIT, FLJ39080, FLJ45872, FREM2,
FUT8, G2E3, GALNT18, GHR, GMDS, GPHN, GRB14, GRIA1, GRIK3, GSDMC, GTF2IRD1, GUSBP2, HAO2, HHAT, HIF1A, HLF, HS6ST3, ICAM3, IL1RAP, IMMT, JAKMIP2, JMJD1C, KAT6B, KCNB2, KCND2,
KCNH1, KCNK9, KCNMA1, KCNN3, KCTD16, KMT2C, LAMA2, LCP2, LDB2, LGR5, LIN9, LOC100128714, LOC100128898, LOC100132352, LOC100132615, LOC100133326, LOC646870, LOC727978, LOC729458, LOC730234, LRRC9, LYPLAL1, MACROD2, MAGI2, MAL2,
MAP4K5, MARCHF4, MCU, MDGA2, MLIP, MMP16, MUC16, MYLK, MYRIP, NCOA2, NEB, NELL1, NELL2, NFE2L2, NKAIN3, NLGN1, NNT, NOTCH2, NPAS3, NPSR1, NR5A2, NRG1, NRP1, NSMCE2, NTNG1,
NUBPL, NXPE1, NXPH1, OLFM2, OPCML, OR13K1P, OR5H1, OR8K3, OTUD7B, P4HA1, PARD3, PARD3B, PARPBP, PCDH15, PCDH7, PCNX1, PCSK2, PDE11A, PHACTR1, PHF20L1, PI15, PLXNA4, PPP2R2B, PPP3CB, PRAMEF14,
PRDM14, PRKAR2B, PRKG1, PTK2, PTN, PTPN14, PTPRD, PTPRG, PTPRR, PVT1, RBFOX1, RGPD1, RIDA, RIMS2, RNF150, ROBO1, RPA3, RPS6KC1, RTN1, RYR3, SAMD8, SBF2, SCFD2, SCN1A, SFMBT2,
SGMS1, SIK2, SLAMF1, SLC10A7, SLC16A7, SLC22A15, SLC26A7, SLC35F4, SLC38A6, SLIT3, SNAP25, SNRPN, SOCS4, SPATA16, SRGAP2B, SRGAP2C, SRGAP3, SRPK2, SSPN, SYT14, SYT2, TAFA1, TAFA4, TBC1D5, TGFA,
TIMD4, TNFRSF21, TOP6BL, TPK1, UBR4, UGT3A1, ULK4, USH2A, VCL, VPS8, WASHC2C, WDR49, WDSUB1, XYLT1, ZNF350, ZNG1B
